Organism: Sus scrofa
Source: Gene Ontology annotations
Aspect: molecular function
Evidence codes: IBA biological aspect of ancestor; IEA electronic annotation; ISS sequence or structural similarity

Genes annotated directly (1):
- OPRL1: enables, IEA; IBA; ISS

GO term: nociceptin receptor activity
Combining with the peptide nociceptin, and transmitting the signal across the membrane by activating an associated G-protein.
Identifier: GO:0001626
Synonyms: nociceptin/orphanin-FQ receptor activity; OFQ receptor activity; ORPH receptor; orphanin-FQ receptor activity
Parent terms: is a G protein-coupled opioid receptor activity; is a G protein-coupled peptide receptor activity
